MP_SHORTENED_PQ_INTERVAL
Mus musculus, MSigDB 2026.2.Mm, Mammalian Phenotype Ontology

decrease in the length of time between the beginning of atrial depolarization and the end of atrial repolarization (or recovery), measured by the interval from the beginning of the P wave to the end of the Q wave

Exact source: MP:0011954

Members (16):
Ano6, Esrra, Cldn12, Sycp3, Gsta4, Elmod1, Prkag2, Gjd3, Enox1, Cyp4b1, Gpbp1, Scyl1, Cldn19, Ermp1, Sorbs2, Kel
